Set: Cholesterol biosynthesis
Species: Homo sapiens
Database: Enrichr library BioPlanet 2019
Set type: genes taking part in a curated pathway
Resource: https://tripod.nih.gov/bioplanet/

Genes (24):
- GGPS1 (geranylgeranyl diphosphate synthase 1)
- HMGCR (3-hydroxy-3-methylglutaryl-CoA reductase)
- EBP (EBP cholestenol delta-isomerase)
- MVD (mevalonate diphosphate decarboxylase)
- SC5D (sterol-C5-desaturase)
- SQLE (squalene epoxidase)
- IDI2 (isopentenyl-diphosphate delta isomerase 2)
- SREBF2 (sterol regulatory element binding transcription factor 2)
- MSMO1 (methylsterol monooxygenase 1)
- MVK (mevalonate kinase)
- HSD17B7 (hydroxysteroid 17-beta dehydrogenase 7)
- DHCR24 (24-dehydrocholesterol reductase)
- SREBF1 (sterol regulatory element binding transcription factor 1)
- LSS (lanosterol synthase)
- NSDHL (NAD(P) dependent 3-beta-hydroxysteroid dehydrogenase NSDHL)
- TM7SF2 (transmembrane 7 superfamily member 2)
- LBR (lamin B receptor)
- DHCR7 (7-dehydrocholesterol reductase)
- IDI1 (isopentenyl-diphosphate delta isomerase 1)
- HMGCS1 (3-hydroxy-3-methylglutaryl-CoA synthase 1)
- CYP51A1 (cytochrome P450 family 51 subfamily A member 1)
- FDFT1 (farnesyl-diphosphate farnesyltransferase 1)
- PMVK (phosphomevalonate kinase)
- FDPS (farnesyl diphosphate synthase)
